Phenotype: decreased muscle fatigability
Species: Mus musculus
Database: Mouse Genome Informatics, Mammalian Phenotype annotations of single-gene genotypes
Description: decreased muscle exhaustion or decreased susceptibility to muscle exhaustion
Identifier: MP:0031402
Synonyms: decreased muscle fatiguability; decreased susceptibility to muscle fatigue; increased resistance to muscle fatigue; reduced muscle fatigability; reduced muscle fatiguability; reduced susceptibility to muscle fatigue
Parent terms: is a abnormal muscle physiology

Genes whose perturbation gives this phenotype (1):
- Stim1 (stromal interaction molecule 1): Stim1<tm3Ics>/Stim1<+> PMID:30576443
